positive regulation of mediator complex assembly
Mus musculus, Gene Ontology annotations

Any process that activates or increases the frequency, rate or extent of mediator complex assembly.

Identifier: GO:2001178
Parent terms: is a positive regulation of protein-containing complex assembly; is a regulation of mediator complex assembly
Regulates: positively regulates mediator complex assembly
Aspect: biological process
Evidence codes: ISO sequence orthology

Genes annotated directly (1):
- Med25 (mediator complex subunit 25): involved in, ISO
